Organism: Mus musculus
Source: SMPDB, Enrichment Map gene sets
Note: members projected from human orthologs

Genes (21):
- Soat1 (sterol O-acyltransferase 1)
- Acat2 (acetyl-Coenzyme A acetyltransferase 2)
- Hmgcr (3-hydroxy-3-methylglutaryl-Coenzyme A reductase)
- Nsdhl (NAD(P) dependent steroid dehydrogenase-like)
- Fdps (farnesyl diphosphate synthetase)
- Ggps1 (geranylgeranyl diphosphate synthase 1)
- Cyp51 (cytochrome P450, family 51)
- Pmvk (phosphomevalonate kinase)
- Lipa (lipase A, lysosomal acid type)
- Msmo1 (methylsterol monoxygenase 1)
- Dhcr24 (24-dehydrocholesterol reductase)
- Hsd17b7 (hydroxysteroid (17-beta) dehydrogenase 7)
- Lss (lanosterol synthase)
- Mvk (mevalonate kinase)
- Ebp (EBP cholestenol delta-isomerase)
- Sc5d (sterol-C5-desaturase)
- Fdft1 (farnesyl diphosphate farnesyl transferase 1)
- Tm7sf2 (transmembrane 7 superfamily member 2)
- Idi1 (isopentenyl-diphosphate delta isomerase)
- Mvd (mevalonate (diphospho) decarboxylase)
- Sqle (squalene epoxidase)

Pathway: Lovastatin Action Pathway
Identifier: SMP0000099
